Organism: Homo sapiens
Source: ChEA3 tissue library, upper GI
Content: genes co-expressed with the factor in samples of this tissue

Co-expressed genes (300):
GPR143, FAM86GP, CTD-2533K21.1, RP11-47G4.1, RP4-728D4.3, RP3-522D1.2, LAMTOR5P1, NTN5, RP3-403A15.1, RPS7P15, RBM28, RPL23AP55, SOHLH2, ARGFX, SNRPCP13, NOP56P2, WDR55, MED10, RPL21P133, GMEB2, RP11-29H23.5, RAB15, UVSSA, ST7, CH17-248H7.3,
CDK14, ABCB7, TARS3, WDR20, POR, RHD, RPL21P119, LIMS2, CH17-164J11.1, COL26A1, RADX, TENT2, NDUFA9P1, AQP11, POLN, ZNF248, NXPH4, ADRB3, KSR1, ZC3H11A, SETD1B, CTD-2547L16.3, EIF1AXP1, SNAPC1, NEU3,
SLC52A2, IMPDH1P10, CTD-2021A8.3, RP11-701I24.1, AMER3, INHCAP, RP11-271C24.3, NPM3, RP11-114G11.3, TRAFD1, DDX42, KLHL27, TOGARAM1, CLMP, ZDHHC17, SH2D5, C22orf39, PGS1, NBR2, HOXB4, FBXO3, SLC71A1, UBE2O, UBIAD1, UCK2,
QSOX2, RP11-34P1.1, TOR3A, ADAMTS19, GAA, AC010240.2, GUCY2D, PTHLH, SERBP1P1, DUXAP7, COX15, ZNF962P, SS18L1, PRPS1, TAF11, HNRNPM, NPM1P39, ARTN, VCPIP1, SHROOM2, F2RL1, HECW2, RP11-532L16.1, CEP72, DENND10P1,
EDC4, KCNN3, RP11-177C12.1, USP18, PANK2, RPS20P35, BAG6, RIN1, ARL2BP, AC138517.6, NKX2-8, LANCL2, DDRGK1, ANKRD16, UBA52P3, GALNT1, FAR2P3, RP11-872D17.8, WDR25, AC009237.8, C5orf63, P2RY2, TTC39A, AL590762.6, AC000095.12,
MED14, MALT1, AC005752.10, AC013399.3, ATXN1L, SLC2A4RG, BOP1, RNF115, SNCAIP, DUX4L26, EHD3, XXBAC-BPG111L9.8, AC009506.2, CLCN7, HLA-G, GRK2, ABCF2P1, PTGES3P1, FUNDC2P2, DOCK11P1, CH17-39B16.2, CLASP1, HMGN1P36, CENPCP1, U2AF1L4,
CDH16, HOXB1, GS1-124K5.10, HNRNPA1P67, TRIM5, AC003682.17, RPSAP55, CLCP2, ADCY7, VAMP7, ZNF232, BMAL2, MTND5P2, PLA2G15, MLF2, PPP1R16A, RP1-317E23.6, RP11-1166P10.8, OGFR, C6orf120, AC004980.9, UBE2D3P2, SPRED2, BMP7, ZNF592,
LRRC3B, NPFFR2, STEEP1, AC108059.1, RP11-667F9.1, MYLK3, RP11-560I19.2, PDIA4, CTC-281F24.5, RPL17P50, RPS23P9, GPR37, LPAR4, RNF39, EVX2, AKAP5, KDM4D, FIP1L1, CDKN1B, CTD-2014B16.2, SLC7A1, CTBP2P8, SLFNL1, SIRT4, MTND2P22,
MTND2P18, NPM1P36, POLR1C, NOP9, CD99, IFITM1, CTAGE15, POFUT2, AKAP17A, LSM3P5, KCNC3, IGHV3-73, HELZ2, RP11-311D14.1, LTBR, NPM1P33, ACTL6A, PTBP1, SMURF2, MRM3, FNBP1P1, MYO1G, PPP3CB, GRM3, CSRNP2,
PIGBOS1, BAHCC1, MTCO1P2, FAM90A2P, C22orf23, GLTPD2, HSPB9, GDF7, RPS11P6, RP11-350E12.5, NUP155, PREX2, HSP90AA2P, EXOC5, UBA1, NPHP3, UBE2G2, ZFP64, NAAA, U91328.2, RP11-1070A24.1, DPP4, ATF6, TMEM39A, AC093107.7,
HCK, MTCO3P21, FRG1CP, AC083873.4, CD248, SNRPA1, GOLGA8J, SRPK2, NDOR1, RNMT, STK35, SLC13A2, TNS4, LIG4, SRRT, CHPF, HCFC1, GPRASP3P1, BRAT1, RPL26P30, AC092569.2, DDX39A, PMPCA, MYBBP1A, MSNP1,
ACY3, PRNP, BCS1L, APLNR, CUL2, TTLL11, FBRS, RBFOX1, SGSH, ONECUT1, CYP27C1, ACTMAP, IFFO2, UMPS, BNC1, RP4-604A21.1, HRNR, TTYH3, FERMT1, ZNF219, IGDCC3, STK33P1, APOBEC3C, IRAK1, MCF2

Transcription factor: SOX7 (SRY-box transcription factor 7)
